# structural constituent of eye lens

Organism: Drosophila melanogaster
Source: Gene Ontology annotations
Aspect: molecular function
Evidence codes: IDA direct assay

The action of a molecule that contributes to the structural integrity of the lens of an eye.

Genes annotated directly (4):
- Cpr66D (Cuticular protein 66D): enables, IDA PMID:28477155
- retinin (retinin): enables, IDA PMID:28477155
- Crys (Crystallin): enables, IDA PMID:1400628; IDA PMID:28477155
- Cpr72Ec (Cuticular protein 72Ec): enables, IDA PMID:28477155

Identifier: GO:0005212
Parent terms: is a structural molecule activity
